Organism: Homo sapiens
Source: singleCellBase
Tissue: Kidney

Markers, PMID 30846463 (2):
MYF5, MYF6

Cell type: Myogenic fate, Kidney
Papers: Kidney micro-organoids in suspension culture as a scalable source of Human pluripotent stem cell-derived kidney cells
